IKI1 (Elongator subunit IKI1)
Saccharomyces cerevisiae, TFLink, small-scale evidence

Targets (36):
- ACO1 (aconitate hydratase ACO1): array technology/partial DNA sequence identification by hybridization,western blot [Yeastract]; PMID 20385592, 24170807, 15692048
- ASN1 (asparagine synthase (glutamine-hydrolyzing) 1): chromatin immunoprecipitation array,tag visualisation by enzyme assay [Yeastract]; PMID 15343339, 8951815, 24170807
- CAT8 (DNA-binding transcription factor CAT8): tag visualisation by enzyme assay [Yeastract]; PMID 8710504, 24170807
- CIT1 (citrate (Si)-synthase CIT1): northern blot,tag visualisation by enzyme assay [Yeastract]; PMID 10490611, 19720830, 7984086, 24170807
- COQ5 (2-hexaprenyl-6-methoxy-1,4-benzoquinone methyltransferase): northern blot,tag visualisation by enzyme assay [Yeastract]; PMID 12393187, 24170807
- COX5A (cytochrome c oxidase subunit Va): array technology/partial DNA sequence identification by hybridization,chromatin immunoprecipitation array,tag visualisation by enzyme assay [Yeastract]; PMID 2847035, 12399584, 20385592, 24170807
- COX6 (cytochrome c oxidase subunit VI): chromatin immunoprecipitation array,northern blot,tag visualisation by enzyme assay [Yeastract]; PMID 12399584, 2540169, 15343339, 1314953, 19720830, 24170807 and 1 more
- CYB2 (L-lactate dehydrogenase (cytochrome)): tag visualisation by enzyme assay [Yeastract]; PMID 10972830, 24170807
- CYC1 (cytochrome c isoform 1): array technology/partial DNA sequence identification by hybridization,electrophoretic mobility shift assay,northern blot,tag visualisation by enzyme assay,tag visualisation by luciferase assay,ultraviolet (uv) footprinting [Yeastract]; PMID 8195189, 1310523, 2826015, 20385592, 18239271, 10972830 and 3 more
- CYT1 (ubiquinol--cytochrome-c reductase catalytic subunit CYT1): chromatin immunoprecipitation array,tag visualisation by enzyme assay [Yeastract]; PMID 12399584, 1316998, 24170807
- DLD1 (D-lactate dehydrogenase): tag visualisation by enzyme assay [Yeastract]; PMID 10628845, 24170807
- ERG9 (bifunctional farnesyl-diphosphate farnesyltransferase/squalene synthase): tag visualisation by enzyme assay [Yeastract]; PMID 10209263, 24170807
- GDH1 (glutamate dehydrogenase (NADP(+)) GDH1): chromatin immunoprecipitation array,tag visualisation by enzyme assay [Yeastract]; PMID 12054566, 15343339, 8606156, 24170807
- GDH3 (glutamate dehydrogenase (NADP(+)) GDH3): tag visualisation by enzyme assay [Yeastract]; PMID 15948967, 24170807
- GUT2 (glycerol-3-phosphate dehydrogenase): northern blot [Yeastract]; PMID 11142398, 24170807
- HAP4 (transcription factor HAP4): quantitative reverse transcription pcr [Yeastract]; PMID 28830930, 24170807
- HEM1 (5-aminolevulinate synthase): array technology/partial DNA sequence identification by hybridization,tag visualisation by enzyme assay [Yeastract]; PMID 24170807, 3321068, 20385592, 1508149
- HEM3 (hydroxymethylbilane synthase): array technology/partial DNA sequence identification by hybridization,tag visualisation by enzyme assay [Yeastract]; PMID 24170807, 20385592, 1508149
- HMG1 (hydroxymethylglutaryl-CoA reductase (NADPH) HMG1): tag visualisation by enzyme assay [Yeastract]; PMID 2685574, 24170807
- JEN1 (monocarboxylate/H+ symporter): tag visualisation by enzyme assay [Yeastract]; PMID 11810259, 24170807
- KGD1 (alpha-ketoglutarate dehydrogenase KGD1): tag visualisation by enzyme assay [Yeastract]; PMID 24170807, 2503710
- KGD2 (dihydrolipoyl transsuccinylase): tag visualisation by enzyme assay [Yeastract]; PMID 24170807, 2115121
- PET9 (ADP/ATP carrier protein PET9): tag visualisation by enzyme assay [Yeastract]; PMID 7758459, 24170807
- PTP1 (tyrosine protein phosphatase PTP1): northern blot,tag visualisation by enzyme assay [Yeastract]; PMID 7900416, 24170807
- QCR2 (ubiquinol--cytochrome-c reductase subunit 2): chromatin immunoprecipitation array,tag visualisation by enzyme assay [Yeastract]; PMID 12399584, 2167771, 24170807
- RPM2 (ribonuclease P): array technology/partial DNA sequence identification by hybridization,chromatin immunoprecipitation array,northern blot,tag visualisation by enzyme assay [Yeastract]; PMID 12399584, 20385592, 7900416, 24170807
- SDH1 (succinate dehydrogenase flavoprotein subunit SDH1): northern blot,tag visualisation by enzyme assay [Yeastract]; PMID 8195189, 7900416, 24170807
- SDH2 (succinate dehydrogenase iron-sulfur protein subunit SDH2): northern blot [Yeastract]; PMID 19720830, 24170807
- SDH3 (succinate dehydrogenase cytochrome b subunit SDH3): array technology/partial DNA sequence identification by hybridization,northern blot,tag visualisation by enzyme assay [Yeastract]; PMID 8195189, 20385592, 24170807
- SDH4 (succinate dehydrogenase membrane anchor subunit SDH4): array technology/partial DNA sequence identification by hybridization,northern blot [Yeastract]; PMID 8195189, 20385592, 24170807
- SDL1 (pseudo): northern blot,tag visualisation by enzyme assay [Yeastract]; PMID 8195189, 7900416, 24170807
- SOD2 (superoxide dismutase SOD2): tag visualisation by enzyme assay [Yeastract]; PMID 9044264, 9108135, 24170807
- SOR1 (L-iditol 2-dehydrogenase SOR1): northern blot,tag visualisation by enzyme assay [Yeastract]; PMID 8195189, 7900416, 24170807
- TSA2 (thioredoxin peroxidase TSA2): array technology/partial DNA sequence identification by hybridization,reverse transcription pcr [Yeastract]; PMID 20385592, 12614847, 24170807
- UBI4 (ubiquitin): tag visualisation by enzyme assay [Yeastract]; PMID 9037103, 24170807
- YHB1 (flavohemoglobin): array technology/partial DNA sequence identification by hybridization,chromatin immunoprecipitation array,northern blot [Yeastract]; PMID 7896850, 12399584, 15343339, 20385592, 24170807
